Gene signatures from one study
Organism: Mus musculus
Source: MSigDB 2026.2.Mm, chemical and genetic perturbations

87 genes: Abhd4, Acad11, Aen, Ahnak2, Akr1b10, Arap2, Bax, Bscl2, Ccng1, Cdc42bpg, Cep170b, Clba1, Commd3, Cpt1c, Crip2, Ctsd, Ctsf, Cyfip2, Cyyr1, Dapk1, Dcaf4, Ddit4l, Def6, Dennd2c, Dhh, Eeig1, Elmo2, Eola1, Ercc5, Fam124a, Fam83h, Fgf18, Fuca1, Gal3st4, Gpc2, Gria3, Gss, Gtse1, Hmgcll1, Hpcal1, Hyal1, Iffo1, Irf6, Kank3, Klhl26, Ldhb, Ldhb-ps, Map3k20, Mapkapk3, Mdm2, Mgmt, Mmp15, Ndrg4, Notch3, Orai2, Pard6g, Phlda3, Pitpnc1, Plek2, Pm20d1, Polk, Pon2, Prps2, Ptk2b, Ptpn14, Rgs12, Rgs5, Rnf169, Sbk1, Scn1b, Sidt2, Siva1, Slc19a2, Slc4a11, Slc66a3, Sulf2, Sytl1, Tbc1d8, Tcn2, Tex15, Tmbim1, Tpp1, Trp53inp1, Ttc28, Zfp365, Zfpm1, Zmat3
These are: Genes induced by wild-type p53 and by transactivation domain mutants that retain tumor suppressor activity in HRasG12V-expressing MEFs Source: Supplemental Table 1. Using microarray data from mouse embryonic fibroblasts (MEFs) expressing oncogenic HrasG12V (Brady et al., 2011), we compared the expression profiles of cells expressing p53 TAD mutants active in tumor suppression (wild-type p53, p53-53,54, and p53-25,26) with expression profiles of cells expressing p53 mutants inactive in tumor suppression (p53-25,26,53,54 and p53 null), and identified genes.
Set name: BIEGING_ROLETT_P53_TUMOR_SUPPRESSION_ASSOCIATED_GENES

Publication: Bieging-Rolett KT et al., PMID 33157015
Datasets: GSE27901
Abstract: Although the p53 transcription factor is a critical tumor suppressor, the molecular pathways through which it acts are incompletely understood. To define the transcriptional programs through which p53 suppresses cancer, we generated a panel of p53 knock-in mouse strains expressing mutants in the first (p53-25,26), second (p53-53,54), or both (p53-25,26,53,54) of two amino-terminal transcriptional activation domains (TADs). We found that p53-25,26 is severely compromised for transactivation of most canonical p53 target genes, but retains the ability to activate a set of primarily novel p53 target genes, while p53-25,26,53,54 lacks transactivation function. The p53-25,26,53,54 mutant is completely defective for tumor suppression, but the p53-25,26 mutant retains full activity in suppressing various cancers. As p53-25,26 activates only a subset of p53-inducible genes, yet retains tumor suppressor activity, it has helped identify a small set of novel, direct p53-inducible tumor suppression-associated target genes (TSAGs) most likely to be important for p53-mediated tumor suppression.
